# embryonic eye morphogenesis

Organism: Sus scrofa
Source: Gene Ontology annotations
Aspect: biological process
Evidence codes: IBA biological aspect of ancestor; IEA electronic annotation; ISS sequence or structural similarity

The process occurring in the embryo by which the anatomical structures of the post-embryonic eye are generated and organized.

Genes annotated directly (6):
- EFEMP1 (EGF containing fibulin extracellular matrix protein 1): involved in, IEA
- FBN1 (fibrillin 1): involved in, IEA
- FBN2 (fibrillin 2): involved in, IEA
- FOXL2 (forkhead box L2): involved in, ISS
- MFAP2 (microfibril associated protein 2): involved in, IBA
- MFAP5 (microfibril associated protein 5): involved in, IBA

Further genes annotated to more specific terms (10):
- STRA6 (signaling receptor and transporter of retinol STRA6)
- HIPK2 (homeodomain interacting protein kinase 2)
- PROX1 (prospero homeobox 1)
- TH (tyrosine hydroxylase)
- SOX11 (SRY-box transcription factor 11)
- TWIST1 (twist family bHLH transcription factor 1)
- SIX3 (SIX homeobox 3)
- HIPK1 (homeodomain interacting protein kinase 1)
- PHACTR4 (phosphatase and actin regulator 4)
- FOXF2 (forkhead box F2)

Identifier: GO:0048048
Parent terms: is a embryonic organ morphogenesis; is a eye morphogenesis
Child terms with annotated genes: embryonic camera-type eye morphogenesis (10)
